# PMC3470785-NIHMS377161-supplement-3.pdf-343-BRAF BRAF

Organism: Homo sapiens
Source: Enrichr library Rummagene kinases
Set type: gene sets mined from supplementary tables of open-access papers
Resource: https://rummagene.com/

Genes (36):
- KMT5C (lysine methyltransferase 5C)
- CSTB (cystatin B)
- APPL2 (adaptor protein, phosphotyrosine interacting with PH domain and leucine zipper 2)
- SLC36A1 (solute carrier family 36 member 1)
- CGRRF1 (cell growth regulator with ring finger domain 1)
- FOXD2 (forkhead box D2)
- GNG13 (G protein subunit gamma 13)
- SP3 (Sp3 transcription factor)
- DYNC2LI1 (dynein cytoplasmic 2 light intermediate chain 1)
- STARD3 (StAR related lipid transfer domain containing 3)
- PDLIM5 (PDZ and LIM domain 5)
- ABHD5 (abhydrolase domain containing 5, lysophosphatidic acid acyltransferase)
- TCL1A (TCL1 family AKT coactivator A)
- TBL1Y (transducin beta like 1 Y-linked)
- TRAPPC8 (trafficking protein particle complex subunit 8)
- GNB5 (G protein subunit beta 5)
- TMCO1 (transmembrane and coiled-coil domains 1)
- GTF2IRD1 (GTF2I repeat domain containing 1)
- FGF23 (fibroblast growth factor 23)
- EGFR (epidermal growth factor receptor)
- BPHL (biphenyl hydrolase like)
- RBMX2 (RNA binding motif protein X-linked 2)
- EHBP1 (EH domain binding protein 1)
- CD19 (CD19 molecule)
- DEFB105B (defensin beta 105B)
- EVI5L (ecotropic viral integration site 5 like)
- RNF167 (ring finger protein 167)
- WDR41 (WD repeat domain 41)
- APOE (apolipoprotein E)
- TBL1X (transducin beta like 1 X-linked)
- MCFD2 (multiple coagulation factor deficiency 2, ER cargo receptor complex subunit)
- TBXAS1 (thromboxane A synthase 1)
- PIK3R2 (phosphoinositide-3-kinase regulatory subunit 2)
- MAP2K4 (mitogen-activated protein kinase kinase 4)
- VEPH1 (ventricular zone expressed PH domain containing 1)
- DEFB105A (defensin beta 105A)

Study: PMC3470785
